FOXRED2 (Homo sapiens): relations recorded in curated interaction databases

FOXRED2 interacts with ACTA1 (IntAct/BioGRID) [PMID 22119785]; ACTG2 (IntAct/BioGRID) [PMID 22119785]; ALPG (BioGRID) [PMID 33961781]; ALPP (BioGRID) [PMID 33961781]; BCKDK (BioGRID) [PMID 33961781]; C1QB (BioGRID) [PMID 33961781]; C1orf54 (BioGRID) [PMID 33961781]; CA6 (BioGRID) [PMID 33961781]; CALR3 (BioGRID) [PMID 34079125]; CANX (IntAct/BioGRID) [PMID 22119785, 35271311]; CASK (IntAct/BioGRID) [PMID 22119785]; CDH23 (BioGRID) [PMID 33961781]; CHCHD6 (BioGRID) [PMID 33961781]; CLGN (BioGRID) [PMID 33961781]; CLPB (BioGRID) [PMID 33961781]; DCAF10 (BioGRID) [PMID 33961781]; DNAJB14 (BioGRID) [PMID 33961781]; DNAJB9 (BioGRID) [PMID 33961781]; DNAJC10 (IntAct/DIP/BioGRID) [PMID 19706418]; DNASE1L1 (BioGRID) [PMID 33961781]; DPY30 (IntAct/BioGRID) [PMID 22119785]; EDEM1 (BioGRID) [PMID 32423001]; EGLN3 (BioGRID) [PMID 26972000]; EMD (IntAct/BioGRID) [PMID 22119785]; ERLEC1 (IntAct/BioGRID) [PMID 22119785, 33961781].
FOXRED2 interacts with FBXO6 (BioGRID) [PMID 22268729]; FEM1B (IntAct/BioGRID) [PMID 28514442, 33961781]; FIBIN (BioGRID) [PMID 33961781]; FLNA (IntAct/BioGRID) [PMID 22119785]; FSTL4 (BioGRID) [PMID 33961781]; GALK1 (IntAct/BioGRID) [PMID 22119785]; GANAB (IntAct/BioGRID) [PMID 22119785]; GGH (BioGRID) [PMID 33961781]; HERC1 (BioGRID) [PMID 33961781]; HSCB (IntAct/BioGRID) [PMID 28380382]; IDS (BioGRID) [PMID 33961781]; IL5RA (BioGRID) [PMID 33961781]; KLK1 (BioGRID) [PMID 33961781]; KLK15 (BioGRID) [PMID 33961781]; KRT18 (IntAct/BioGRID) [PMID 22119785]; LCN6 (BioGRID) [PMID 33961781]; LIN7C (IntAct/BioGRID) [PMID 22119785]; LMBR1L (BioGRID) [PMID 31073040]; LRRC59 (BioGRID) [PMID 34079125]; LY86 (BioGRID) [PMID 33961781]; LYPD4 (BioGRID) [PMID 33961781]; MADD (BioGRID) [PMID 33961781]; MAPK6 (BioGRID) [PMID 26972000]; MCM3AP (BioGRID) [PMID 33961781]; MFAP4 (BioGRID) [PMID 33961781].
FOXRED2 interacts with MIPEP (IntAct/BioGRID) [PMID 28514442, 33961781]; MISP (BioGRID) [PMID 33961781]; MTO1 (BioGRID) [PMID 33961781]; MYCBP2 (BioGRID) [PMID 33961781]; NAAA (BioGRID) [PMID 33961781]; NAGA (BioGRID) [PMID 33961781]; NCR3 (BioGRID) [PMID 33961781]; NDUFAF3 (IntAct/BioGRID) [PMID 24344204]; NIPSNAP1 (IntAct/BioGRID) [PMID 22119785]; NMU (BioGRID) [PMID 33961781]; OS9 (IntAct/DIP/BioGRID) [PMID 19706418, 23097496]; PDIA4 (BioGRID) [PMID 34079125]; PI15 (BioGRID) [PMID 33961781]; PRG2 (BioGRID) [PMID 33961781]; PRKD2 (BioGRID) [PMID 33961781]; PRKDC (IntAct/BioGRID) [PMID 22119785]; RAB9A (IntAct/BioGRID) [PMID 22119785]; RBM45 (IntAct/BioGRID) [PMID 28514442, 33961781]; RPL10 (IntAct/BioGRID) [PMID 22119785]; RPN1 (BioGRID) [PMID 19706418]; SARDH (BioGRID) [PMID 33961781]; SAV1 (BioGRID) [PMID 33961781]; SDF2L1 (BioGRID) [PMID 33961781]; SEL1L (IntAct/DIP/BioGRID) [PMID 19706418, 22119785, 28514442, 33961781]; SLC25A10 (IntAct/BioGRID) [PMID 22119785].
FOXRED2 interacts with SORT1 (BioGRID) [PMID 33961781]; TGOLN2 (BioGRID) [PMID 35696571]; TMEM106B (BioGRID) [PMID 33545068]; TNFAIP6 (BioGRID) [PMID 33961781]; TOMM40 (IntAct/BioGRID) [PMID 28514442, 33961781]; TRGV3 (BioGRID) [PMID 33961781]; TRIM67 (BioGRID) [PMID 36215168]; TUBA1A (BioGRID) [PMID 33961781]; TUBA1C (BioGRID) [PMID 33961781]; TUBB8 (BioGRID) [PMID 33961781]; TXNDC16 (IntAct/BioGRID) [PMID 22119785, 28514442, 33961781]; UBAC1 (BioGRID) [PMID 33961781]; USH2A (IntAct/BioGRID) [PMID 22119785]; VDAC1 (IntAct/BioGRID) [PMID 22119785]; VDAC2 (IntAct/BioGRID) [PMID 22119785]; VWA8 (BioGRID) [PMID 33961781]; ZNG1A (BioGRID) [PMID 33961781]; ZNG1C (IntAct/BioGRID) [PMID 28514442].